Organism: Homo sapiens
Source: Enrichr library Rummagene kinases
Set type: gene sets mined from supplementary tables of open-access papers
Resource: https://rummagene.com/

Genes (166):
MRE11 WNK1 TNFRSF10D IGF1R SNAI1 ALS2 AKT1S1 PRKCA TNFRSF10A IKZF1 ZBTB16 HOXA9 TNFRSF10B TRIP11 ADORA2A PTPN13 STAT1 SLC2A3 MYH1 HIF1A CSNK1G2 NOTCH4 CCND1 CCDC82 TBX22
BLM MTHFR DUSP1 CDK1 PIK3R2 PXN IGFBP6 RPS6 FGF19 SZRD1 PLCG2 PDGFRB KTN1 SLC2A14 TRIB3 POLE CXCR4 UBR4 EPO JAK1 GUCY1A2 KIF16B SIRT1 PTPRC DCLK3
MAP2K7 PTGFR NLRP5 BECN1 RECQL4 CBL TRADD LMO2 ADGRB3 HSP90AB1 CARD11 KDM4C RASSF1 EP300 BMX CDKN2C PPARGC1A APEX1 FYN XPC RPS6KB2 TLR7 MKNK2 MAN1B1 SFRP2
FBXO10 MDM2 AURKC GRM8 ESR1 FH VEGFC SPRED1 ITCH TENM1 PCDHB2 SOS2 CDC6 ING4 RFC1 NIN GADD45G PIK3C2B GNAQ NUAK1 USP54 ADAM33 IQGAP1 TNFRSF10C TEK
TTN NEK10 ATG9B NCAM1 EVC2 DNMT1 STYK1 TNKS2 BCL2L15 TACR3 BRD3 CREBBP LRRC10 FADD PRKAB2 HDAC9 EPHA6 ROBO2 RICTOR ARHGAP29 RAPH1 CLU PRKD2 ZNF384 CDK8
PLA2G4A PAK1 MEX3B FOXP3 LTK GRB2 TGFB2 TP53 CD79B PHB1 FLT4 MYB RAD54B MAPK8IP2 EGFR TICAM1 DYRK2 ERCC5 CHKB CD14 ITK MAP3K9 PPP2R3A PER1 PARP14
ASXL1 HSP90AB3P SMAD4 SDHC NRAS NFATC3 FANCF BCAT1 UPP1 WNT9B WHR1 LDHA MLLT6 CNTRL DKK1 DDX10

Set: PMC4431733-pone.0126670.s001.docx-0-ABL1 ABL1
Study: PMC4431733
